# PD232539

Organism: Homo sapiens
Source: Probes & Drugs

Targets (4):
- FFP: biochemical pActivity 4.2
- KDM4E (lysine demethylase 4E): biochemical pActivity 4.5
- MAPT (microtubule associated protein tau): biochemical pActivity 4.9
- TGR: biochemical pActivity 4.95
